GO term: regulation of transcription by RNA polymerase III
Species: Aspergillus nidulans FGSC A4
Database: Gene Ontology annotations
Description: Any process that modulates the frequency, rate or extent of transcription mediated by RNA ploymerase III.
Identifier: GO:0006359
Synonyms: regulation of transcription from Pol III promoter; regulation of transcription from RNA polymerase III promoter
Parent terms: is a regulation of DNA-templated transcription
Regulates: regulates transcription by RNA polymerase III
Child terms with annotated genes: negative regulation of transcription by RNA polymerase III (2); positive regulation of transcription by RNA polymerase III (2)
Aspect: biological process
Evidence codes: IBA biological aspect of ancestor

Genes annotated directly (2):
- ANIA_01272 (casein kinase II subunit beta family protein): involved in, IBA
- ANIA_10546 (casein kinase II subunit beta): involved in, IBA

Further genes annotated to more specific terms (4):
schA, ANIA_07681, nctB, ANIA_06575
